Organism: Homo sapiens
Source: Probes & Drugs

Targets (6):
- LTB4R (leukotriene B4 receptor): biochemical pActivity 5.32
- NQO2 (N-ribosyldihydronicotinamide:quinone dehydrogenase 2): biochemical pActivity 6.28
- PDE3A (phosphodiesterase 3A): biochemical pActivity 5.46
- PDE3B (phosphodiesterase 3B): biochemical pActivity 5.46
- PTGDR2 (prostaglandin D2 receptor 2): biochemical pActivity 4.5
- PTGER2 (prostaglandin E receptor 2): antagonist; biochemical pActivity 8.3; cellular pActivity 8.12

Compound: PF-04418948
